Transcription factor: ZNF48 (zinc finger protein 48)
Species: Homo sapiens
Database: ChEA3 tissue library, osteoblast
Content: genes co-expressed with the factor in samples of this tissue

Co-expressed genes (300):
MTA2, SINHCAF, RTCB, NUP93, PDCD2L, ZNF346, KANSL2, EFTUD2, PSMD3, CIAPIN1, CCT3, POLDIP2, SENP3, INPP5J, SMARCB1, EIF4A1, SNRNP40, RCL1, NONO, NPLOC4, SALL2, PUF60, ILF2, KARS1, MCRS1,
RPUSD2, BOP1, FASTKD4, ADSL, GTF3C2, L3MBTL2, NLE1, TBL3, PFAS, PRMT1, KLHDC3, GART, SARS2, PRMT5, GTF3C5, ZSCAN2, TP53, ELAC2, ARFGAP2, FAM53C, AEN, ZNF410, JUP, PATZ1, TRIM28,
GRWD1, DDX56, CCT7, MACROH2A2, PTGES2, ACTR1A, MYRF, SF3B3, NUP88, DDX28, XRCC6, TRAP1, DHX30, LARGE2, NUP85, PPP1CA, TFIP11, AAR2, CCT2, PTPA, GOT2, ZNF853, PGAM5, WDR46, RUVBL1,
TOP3A, SNX17, RP11-544M22.13, CLPB, GEMIN4, SF3A3, UTP4, SH3BP1, JPT2, EHD4, UQCRC1, GRK6, MRPS27, EMID1, ATPAF2, IMPDH2, XRCC5, GRHL3, PRPF19, CSTF1, KCNAB3, SNAP47, DAXX, MECR, F12,
CCDC134, EXOSC2, PSMD13, MRPL38, PIANP, FARSA, CHMP1A, ILRUN, XAB2, ERAL1, SLC25A3, THOP1, MCM2, RASSF10, SNX11, NELFCD, ERI3, SLC19A1, FOXA3, ABI3, BYSL, KLHL23, RRP7A, C12orf43, HID1,
GRM2, ZNF689, EIF3D, POLR1E, YJU2, TUBA1B, RPUSD1, QARS, SAE1, PA2G4, UBA2, CCT4, RPS6KA1, CCDC71, USP39, AIF1L, TUBB4A, VPS33A, MRPL49, CDC23, JPT1, PSMC4, POLE3, DNM2, LRRC20,
ZYG11A, DENND1C, DDX47, ODC1, PIK3CD, IFRD2, TTLL4, IKBKE, FAF1, MCM5, EFNB3, DRD2, RUVBL2, EPOP, ETV4, NOC4L, ZC4H2, MERTK, BAK1, PSMD11, CADM4, CDK4, SHMT1, AC243790.1, EFNA1,
EEF1A1, STMN3, DRG2, F11R, ARRB1, ARAP2, UCP2, PMPCA, TUFM, ATG7, PIK3R5, DUS2, TUBA1C, EIF6, NUP210, SCN4B, GFRA3, PPP2R5D, NDUFV1, ARSI, XRN2, XPO5, HACL1, OR7E11P, SUV39H1,
DIABLO, EEF1G, MCM7, DDX19B, PPIA, CD2BP2, WDR75, ALOX5, TTI1, ACTG1, RALY, PTDSS1, RNF40, SMG5, RBMX, NIPSNAP1, HCK, CCDC86, RACK1, CCT5, CKMT1A, CTPS2, NOP2, MCM3, EIF4A3,
ACTR5, NDUFA9, TMEM201, ACAD9, TYW2, GPS1, IP6K1, TNFRSF8, METTL2A, PLS1, ATP5F1B, ORC1, BOK, APEX2, DPH2, POLA2, REEP2, VPS72, AHCY, TDP1, SPINDOC, DCTN2, SF3A2, MYBL2, DRG1,
CTU2, PLCXD2, GAPDH, CNOT10, CYP2S1, TSEN54, DBNDD1, HASPIN, INTS9, NCAPH2, PEF1, AP1M1, TAF6L, SHPK, NOL11, RAE1, SPATA2L, THAP4, UQCRC2, TOE1, PHB2, GINS1, EEFSEC, RPA1, TUBB4B,
MTHFD1, KDM1A, RPL7L1, INPP5D, GYG2, PKN3, NLRP3, NRGN, MTCH1, HSPBP1, SNRPA, MLH1, PSMC3, FXR2, ARMC6, SAP30BP, FADD, RAB34, RBM42, MED27, NIP7, TUBG1, NFE2L3, RFWD3, HDAC3
